GO term: protein localization to P-body
Species: Gallus gallus
Database: Gene Ontology annotations
Description: Any process in which a protein is transported to, or maintained at, a P-body.
Identifier: GO:0110012
Synonyms: protein localisation to P-body; protein localization to cytoplasmic mRNA processing body; protein localization to P body
Parent terms: is a protein localization to organelle
Aspect: biological process
Evidence codes: IEA electronic annotation

Genes annotated directly (1):
- SRSF1 (serine and arginine rich splicing factor 1): involved in, IEA
